Gene list: CREM-20920259-GC1-SPG-MOUSE (part 2 of 2)
Species: Mus musculus (genes given as human orthologs)
Database: Harmonizome dataset ChEA Transcription Factor Binding Site Profiles
Study: PMID:20920259
Set type: transcription factor binding site profile
Association: gene-transcription factor binding site profile associations from low-throughput or high-throughput transcription factor functional studies
Measurement: association by data aggregation

Genes, continued:
PPM1G, NRXN2, ZBTB17, PKM, UBA5, GASK1A, SH3BP5, FHIP2A, CDH2, PXK, ITFG2, POLR3D, DCAF11, PTMS, TUBA4A, SPRING1, GIT1, ZNF76, PNPLA2, SCAF1, FAM50A, SPATA7, SCRIB, USP14, DDX28,
KLHL28, MAN1A2, FRMD5, TRMT2A, KDM1B, GSTZ1, MANF, MPDU1, PI4K2B, CTPS1, VPS26A, PPP6R2, ANKRD33B, CEP72, ATP6V1F, ORAI1, PLXNA2, CCNL2, EYA3, DNAJB11, PAX2, GTF2F1, MKRN2, RHEB, CDC73,
ZC3H13, MSMO1, SACK1G, TTC19, NFIC, TXNRD3, BRPF3, DNAAF2, FBF1, CDKN2AIP, GOLGA8A, HTRA2, RPL41, YIF1A, PPP2R2D, UNG, SUSD6, ZFR2, POP4, SPINDOC, MATCAP1, ADCY9, CHMP7, TULP3, GAB1,
ROCK2, MAPRE3, HIRIP3, MKRN1, B4GALT5, DDX39A, DDX59, DGKE, RAB11FIP5, TMEM9B, FAM124B, MKNK2, SYN1, CEP76, STXBP2, FBXO7, TMEM183A, VWC2L, ALG8, WNK1, TEKT5, VAMP2, STEAP2, EFTUD2, DGCR6,
GRHL2, CLK2, RNF149, DGKD, AASDHPPT, PTGES3, UGDH, TRAF4, NUDT6, UBE2E2, PPIP5K2, DYNC1H1, PLRG1, CZIB, PER1, SPPL2C, LARP7, MPZL3, CENPQ, ZFR, RSBN1, CTNND2, PDS5A, TMEM59L, UBAP2,
GPR27, TRMT61B, AP3B1, GLG1, FGFR1, TAF11, C10orf88, NEK1, EMILIN2, PTPN9, ZER1, ESS2, ZNF217, AHCYL2, MYLIP, MMAA, KIF22, ODAD4, SRSF7, SYNE2, ZNF691, RABEP1, CNBP, AP2A1, UNC45B,
TBC1D1, ABCF3, SUPT4H1, EIF2S2, MXI1, AKT2, MAP3K2, AGTPBP1, USP38, ARHGEF7, HTATSF1, ZNF335, PTTG1IP, MSH4, FAM168B, EXOSC9, ZNF746, NR2F2, TBC1D12, ZSCAN20, SERF1A, MZF1, CDAN1, TCERG1, SS18L2,
ANKRD9, ARPP19, MRFAP1, SLC39A8, PPP4R2, NDUFB6, FOSL1, RPL13, ATRIP, BAZ2A, ARHGEF11, FANCC, VPS9D1, FHAD1, RPL5, TAF4B, SRRD, MITD1, RABAC1, ZCCHC17, USE1, BARHL2, ASPM, PIM1, BTBD2,
ZPR1, CRMP1, RPGRIP1L, DTL, WBP2NL, SSU72, CDCA4, CCDC30, ZBTB46, UXS1, ZCCHC3, CDKN3, TTBK1, ZFYVE16, PPP1R42, MAP1LC3A, ZHX1, CAMSAP2, ANTKMT, KPNA3, SAFB, PPIB, TRIM39, PFDN2, BRD4,
THAP11, RELL1, PIP4P1, SERTAD4, CCT5, SAP18, AFG1L, RUMY1, TMEM214, GRHL1, TRIM17, ACTB, JAG2, HMG20B, RPL36AL, RPL23, TGOLN2, PELO, CHN1, SLC15A4, RNF103, NEMF, SOCS7, CBLN1, MSH6,
H2AJ, KDM4D, ARB2A, RNU7-1, BRPF1, CIT, DIPK2A, TMEM208, CCIN, SRXN1, KLF10, USP12, CABIN1, JMJD4, NCKIPSD, TRMT61A, TMEM120B, RPF2, RTN4RL2, TBC1D13, TERF2IP, ABCC5, LOXL3, TIMM17B, ENSA,
FBH1, SPTLC2, SPRED1, ACTR1B, DENND4C, SLC71A1, UBB, CH25H, SERPINB6, METAP1, DMXL2, TDRKH, RALA, PEX13, RBM18, USP48, EIF3J, ARHGDIA, CNPY3, SDHAF1, PNRC1, CYB5B, AACS, CCT3, PGP,
MAOA, GCA, KIF11, CTDSP2, LONRF1, ACSL3, ADRM1, AK2, HAT1, ZNF446, FBXO4, PLK4, ELMOD2, RASD2, USP32, U2SURP, LRRC8B, EIF4G2, CIC, TRPM4, XAB2, FNDC3A, RGS2, MIB2, DACT2,
KMT5B, PVT1, EIF4E2, PDPK1, KLHL17, CCDC34, VPS8, EIF5A, PDE4A, GRIK3, NSFL1C, AAGAB, PPTC7, CEP295NL, GLUL, XRN2, RNF146, ZBTB14, TEF, RARS1, IKBKB, NOPCHAP1, HAPLN2, WARS2, HDAC11,
NFIL3, ACBD3, LATS2, POGK, RSPRY1, FAM174C, PSMB5, SYS1, SNAPC2, NKX2-3, ACADSB, HELQ, GMDS, MCL1, NT5C2, IL4I1, TMEM256, TP53I11, ZMYND11, GNS, PNN, FPGS, SLC35E1, RAB4B, XPR1,
SNRPF, ABHD11, ROCK1, CBR4, YDJC, MYDGF, NASP, RUFY3, ZFC3H1, BEND6, SLC44A1, ZNF106, H3-3B, ARHGAP39, RBSN, GSG1, ZBED4, SIMC1, PTP4A1, FBXO28, XRCC2, CAMKK1, COQ10A, CAP1, KLF6,
AP5M1, TIGD2, COX6C, DHX32, SNX13, CACYBP, THOC1, PSKH1, DIS3, PDE12, SLC16A5, RFXAP, MICOS10, LRRC14, NUDT3, ABHD16A, SRSF2, MYSM1, USP10, BCL10, WDR20, PPP4R1, SMIM14, NTMT1, TGFBRAP1,
TMTC3, PROSER1, TCP11, FAM220A, HYOU1, TSC1, VHL, LIAS, STK32C, SNAPC1, SLAIN2, GALR1, ZNF367, HACL2, LRCH4, MTCL1, MAT2A, OAZ3, UBXN1, NFYA, HMGB2, RBMXL2, ANP32E, ZRANB2, UBE2J1,
PCDHB12, DPF2, DMAC2, ZDHHC23, RPS3, KCNA3, GDPD1, TMEM131, TMEM192, ABHD17B, KLC2, TCAIM, ATG16L1, PGLS, EIF2AK3, MRPL39, PRKAR1A, TOMM20, ROPN1L, CBX8, TMEM201, HAGH, IFT20, TBC1D7, YJU2B,
POFUT4, GRM7, ZNF513, TMCO1, CDKN1C, OVOL1, SERINC1, PLPP6, LRRC61, SEL1L, CHGB, POLR2C, LRRC41, VPS37B, GJD3, SLC4A8, CHD3, ANKRD53, UCHL3, NUP54, CDC50A, VKORC1L1, ATP9B, PPP4R4, MCM8,
CCDC61, SRD5A1, NAT14, ATG5, ZFP36, NXF1, METTL13, SPATA32, C1GALT1, SACS, TM9SF3, SOCS1, DNTTIP1, EGR1, TIPARP, RC3H2, FKBP1A, ODF2L, ACTG1, U2AF1L4, EFR3A, RUNDC1, PTPRA, DDX39B, FBXL5,
PLEKHO1, MAPK3, RAB28, CCDC134, RNF7, FOXD1, SULF2, CCNH, ROGDI, TRAPPC6B, PNPO, HOXC10, MTPN, WDFY2, GOLGA3, PEX12, ASF1B, UBA6, RB1CC1, CWF19L1, ALDH7A1, UBXN8, TFB1M, SLC20A1, CFAP20,
PLEKHF1, ANKRD13C, POLR1D, SHLD2, HNRNPL, AURKB, ANAPC16, APOO, USP43, MIS18BP1, RMDN1, RFX5, RNF216, BAZ1A, SCRN3, NOP2, RUNDC3A, C17orf100, ZNF592, SAPCD2, TP53INP2, EXOSC3, TMEM200A, NOL9, SLC27A1,
FBXW2, APC, BAG3, CUTA, ASPHD1, HIPK3, CDC14B, GGNBP2, KANSL1, SLC25A26, PMM1, SLC25A31, RLIG1, VCF1, HLTF, PCBP2, EP300, TAF2, NAA30, COX8A, KTI12, TOB1, HDHD3, MRPL14, NR4A2,
ACTR10, HASPIN, USP53, SPIRE2, MRPS30, GPR62, RNF44, SNN, MCM7, C11orf58, PSME3, ERLIN1, ARHGAP33, CSNK1D, HSD17B12, RUSC2, SSH2, TNKS, RCL1, CCSAP, MMEL1, HSPA1L, CASD1, KDM6B, TOB2,
CCNA1, WDR43, PLD6, OGDH, RPS27, PHF8, CPSF2, ATE1, SLTM, RAB8A, CHRNA5, AKIP1, ABHD2, SNX18, CNOT8, RAB1B, SRP9, MED9, RMRP, LAS1L, ELFN1, NOL7, MSL1, FAM107B, DSN1,
SIK1, RAD23B, MYO10, SREBF1, BRSK2, GPN3, POGZ, CD63, NTAQ1, PARP2, OAT, LRP12, ZNF511, CHCHD1, USP8, THAP12, PABIR1, NFATC1, NACAD, SLC16A3, MAP1LC3B, RAD21, KIF4A, GFPT1, RPS6KA1,
OSR1, OSER1, CACNA1H, MTMR6, UVSSA, SLC33A1, NCAN, CALR, RFC2, HAUS6, TXNL1, TTC3, CYP1B1, HHEX, FBXW4, KATNAL1, TDG, KLB, GOLGA5, DENND4A, WEE1, BLTP2, RAB24, IER5, CCNE2,
UBE3C, LARP1, FBXO47, PRMT1, FBXL13, CCT7, C2CD5, GOT1, EHMT1, ZMYND19, PTPN1, CDK5, NAA15, ALMS1, MARS1, UBXN4, TMEM97, TMEM17, HAUS2, UBE2B, ACTRT3, DICER1, TEX2, GEMIN5, METTL14,
PSEN1, SLC35A3, LBR, GDE1, RELT, CCDC169, SAP30, LENG9, TMEM53, RTN1, EPS15L1, TMBIM6, UBN2, B3GNT6, BORCS6, JADE1, TLK1, CXXC5, ZNF266, ACE, SRSF3, LPCAT4, B4GALNT2, MDC1, PNPLA8,
TADA1, RPSA, GFRA4, DGKZ, MRGBP, SP1, KLHDC4, CABYR, FBXL14, EIF3A, POM121L2, ATP6V0C, ZC3H14, HNRNPUL2, PLOD3, FSTL3, PRIMPOL, PDIA6, MYB, AJUBA, DDB1, TMEM237, CLNS1A, MACO1, PIGM,
PHF20, ST6GALNAC3, DLST, ERICH2, DOT1L, KCTD10, TMED9, OPA3, BABAM2, BAG1, B4GALT2, TRIM42, RBM33, CLPB, TMEM151A, SPRYD7, ATP6V1D, RNF126, C17orf58, HYDIN, IBA57, KIF17, VAMP4, SMO, MTMR4,
RRS1, ZBTB21, LMNB1, MORC2, ARFGEF1, SPMIP4, BACC1, SLC25A1, PCYT2, PHYHIPL, USP9X, DNAJC10, MAU2, FEZ2, CELF1, ADAT1, ZFAND3, U2AF1, HEY1, CNEP1R1, SCYL3, DMAC2L, USP36, PCBD2, OLFM2,
SNAP91, KIAA0232, CCDC117, GEM, DLEU2, WASF1, PLAA, ODF2, SLC39A1, NCKAP5L, ZNF839, MORF4L1, RHBDD1, CIART, DMWD, TAF4, ARHGAP1, TENT5C, KGD4, SETD2, RIMOC1, DCAF8, CDR2, PSMD3, ZNF316,
NDRG4, AAAS, MYO5B, ATG10, CXXC1, MZT2B, TELO2, CEP20, SEC62, TANC2, BCL2L11, DNAJC1, CPAP, LRRIQ3, EML4, FBXO39, RPN1, SLC41A2, ENPP5, RERG, RAP2A, ZNF676, UBE2W, RNF4, SBK1,
TP53I13, DLGAP4, PPP2CB, B3GALT5, TMED2, ETAA1, SOD1, MAP1B, DNAJC14, ERI1, PAFAH1B3, NCAPD3, PKNOX2, MAP7, SLC16A1, KLF17, CXCL16, ATP2A2, RAN, GARIN5A, STAT3, ITPRID2, MAP4, CDK11B, EIF3C,
GSS, KCTD13, NKX2-6, LMBR1, PPP1R13B, SCCPDH, TSLIG2, HYCC1, SLC12A7, CAMK2N2, SYCP2, NECAP1, DPF1, ZNF24, SYT11, GNB1, LTBP4, SPTBN1, NDST2, BRCA1, ERI3, GLYCTK, GNAI2, ZNF410, HDGFL3,
RALGAPB, UCK1, CEBPZ, EMC7, MTMR12, TMEM86A, PTPRS, NPTXR, TMEM219, CILP2, NELL2, SRSF11, CISD1, DCTN4, DNAJC11, DENND1A, MAEA, CHD2, DAP3, CLBA1, CABLES1, DNASE2, ZC3H18, PKD1, CEACAM16,
TBC1D22A, YOD1, ARMH1, SMCHD1, SETBP1, ING5, MORF4L2, SEC61A1, RTL6, FAM110A, CHD9, KHSRP, COMP, ACVR2A, RHOF, TBC1D9B, KLHL22, LOC100505841, DGAT1, ATG16L2, DTYMK, DYNLT5, COA7, MECR, CSTF2,
XIRP1, TIMM50, NUPR2, CHURC1, NUDT19, TAF5, CCHCR1, CFAP74, KBTBD11, BIRC5, HEG1, PPP3R1, GGPS1, POLR3E, RAB21, ABCC1, ABHD5, GPR160, SON, ATG9B, OTUD7A, DOLPP1, WWC2, EPOP, SLC61A1,
PHF13, LIG3, OGFOD2, NFKBIB, HACD3, PDCL3, UBAC2, TMF1, HS3ST3A1, ATP5MJ, DUSP28, ZNF362, AARS1, SLC30A4, DNAH2, CEP295, ZFX, IDI1, RAB23, IFT140, TIGD5, KLHL9, RELA, XRCC3, BMAL1,
GLS, CYP24A1, CEP135, CHPT1, STK16, ERCC6, ACOT7, MYNN, CDC42BPB, PRDM4, RNF138, ZNF623, E2F7, PLA2G12A, PGAM1, PPOX, AP3S2, STIP1, NDUFAF2, HINT1, TTLL8, ZNF558, KHDC4, LSM2, KIAA0513,
SKIC8, ZZZ3, SNCAIP, LRFN4, SFSWAP, MIPEP, PITPNM1, ADORA3, MANBAL, BCL11A, SLBP, CFL1, FKBP8, GPSM1, UGCG, TIMM9, MAFF, NDUFA7, SYCE3, ZNF169, JAK2, NAA50, ATP2B1, KDM3A, RIBC2,
THADA, HOXA11-AS, MAP1A, DNAJC27, SSR4, CAPZB, ZW10, SLC25A21, RPS14, CTU2, NEUROG1, SP9, VPS18, TRAF2, MAP7D1, GMEB2, LANCL1, GNG4, DDX49, RETREG1, HORMAD1, MEF2A, PXN, SAMD8, FKBP4,
NMD3, DENND3, ANKRD37, EPHA4, REX1BD, PSMC3, NSMAF, BUD23, FANCF, LONP1, CENPN, ZFP69, STRN, ATPAF2, TASOR, HNRNPD, LSM6, DUSP2, RCBTB2, ZRANB3, MAN2A1, LPP, NEK2, TRPV2, IFNLR1,
RBM22, PCDH10, SNRNP25, ANO10, SOX12, SERTAD3, RUNDC3B, ACTR6, YBX1, EIF4A2, SIDT2, LGR6, SAP30BP, RAB8B, DDX56, SMAD2, ATXN2L, CIPC, PRR14, PHLPP2, PRSS23, GPATCH3, PPHLN1, RHOBTB1, NEAT1,
PAN2, CADM4, DCAF7, DOCK4, RNF41, RPLP2, WASL, ZC3HAV1, PDS5B, ARHGAP21, FBXO46, SECISBP2, KRR1, FAM174A, SASS6, PSMA3, DNAJC9, BMPR1A, ZFP91, DOCK9, AKIRIN2, MAPKAPK5, NAT10, YEATS4, RANBP6,
TDRD5, EBNA1BP2, ALG11, BSPRY, SPINK4, PTEN, TBCK, TOP1, LARP4, UBE2D3, PPP2R3A, SENP5, PELP1, CCDC59, KAT7, HIVEP1, MRPL2, PTPRR, RELB, APPL1, NSMCE1, MGA, JMY, C12orf57, CHRM4,
FICD, SUN2, SPCS1, ACTR1A, MOAP1, KAT6A, MIPOL1, PJA1, AMER2, SPRY1, ERGIC2, PPARA, CFTR, TBC1D15, RPL6, CCNA2, TEX101, PIAS1, ZNF546, YES1, LYRM7, SEC16A, SPEM2, CCNO, GTF2F2,
PRKAR2A, NCOA5, NFIA, LGALSL, LIPG, SHC2, SPDYA, TNPO3, PITPNA, FGFR1OP2, NT5DC1, WDR90, IL17D, LANCL2, TBC1D10A, NOL4L, ATXN2, CCDC177, TM9SF2, ANKRD12, RFWD3, FZD3, HYCC2, PTPRG, SOX30,
POU4F1, GTF2B, CAPN8, GTF2IRD2, USP15, ATF1, SWT1, SDF2L1, HLA-G, B3GALNT2, ZNF471, DNAJC7, RAB33B, ZFP1, CECR2, JPH1, ETV5, TSSK6, C19orf53, RBM4B, SART1, POU2F1, MKS1, STRN3, OAZ1,
TMEM170B, MIX23, PSMB2, REV1, UBE2M, SLMAP, PKNOX1, DIDO1, KLHL12, RYR1, MRPL47, DHX15, MED19, GXYLT1, KBTBD8, NF1, LSM14A, CDC14A, MED21, SPMAP1, RCC2, ADCK5, BCL2L1, G2E3, KIF23,
H2AX, CRYBB2, TERF2, CENPV, C10orf62, TSC22D2, KEAP1, FMR1, MIGA2, METTL1, IMP3, WDR5B, FRAT1, RPLP0, ZSWIM1, TTLL11, MRTFB, MAPKAPK2, TMED8, KBTBD6, SAR1A, FBXL17, FGD6, SPAG6, CDV3,
SMARCD2, NEMP1, VPS36, FBXL3, CEP85, WASF2, FDX1, RAB5IF, TMEM60, OLA1, NAGPA, LIN52, AKAP8, SLC39A11, SSX2IP, RBM25, AIRIM, RFX3, MCM6, ARF1, NKRF, METTL26, GMFB, PSPC1, BIRC2,
CSRNP1, AFTPH, TMEM175, YWHAG, HDAC1, NADSYN1, WNT3, ANKS1A, CDRT4, FRY, YIPF5, TACO1, RPS7, SGF29, HYLS1, PLXNB1, CKAP4, ZKSCAN2, IGFBP5, SAMD4A, CDC37, ECPAS, ERH, MIA2, TOMM70,
ZBTB5, NAP1L1, DBNL, GOLGA2, LRIF1, TRIM41, USP31, SPIN1, HNRNPDL, YARS2, BTBD1, CARM1, THAP1, SH2B1, MRPS34, SPMAP2L, IL6ST, AKAP3, ENTPD6, MIIP, MCFD2, SLX4, MLH1, TSG101, MAP3K7,
ZMYND10, TRNAU1AP, PDLIM5, DDA1, ARL3, ARL8A, EIF4H, SULT4A1, NUDC, ENAH, ADCY2, TMSB10, SMNDC1, KCMF1, PRRC2C, TOMM34, OSBPL2, FAM234A, PRPF38A, EIF4A1, MAZ, CASC3, ZC3H15, FAM120A, MACF1,
CHST12, NUDT4, ZNF398, DDX20, ZBTB43, WDR4, SURF4, PXDC1, HADH, ALPI, BCL7B, TMEM167B, ALAS1, RAB11B, DOK4, KAT8, FNBP1L, TUBA8, YWHAE, ANKRD44, CLSTN2, RBM27, MEIG1, ANXA11, PELI2,
CIRBP, PRKAB2, MRPL12, B3GNT9, CDK2, DYNC1LI1, TRIM44, DDX51, EIF3E, GIPC2, ZFAND2B, WDR25, CMTR1, UBR4, PPP3CB, TMC7, GMNN, GABPB2, BCS1L, BET1L, DRC8, BMI1, TOPBP1, PWP2, MIEF1,
SLC1A5, CCDC88C, KDELR2, SH3GL1, DVL1, DHX40, KIF1B, EDEM1, LYN, NOAZFP, HNRNPLL, DARS1, PRRT3, TBC1D32, TESK1, NHLRC2, FOSB, LIFR, TAF9, TJP2, LETMD1, SRSF10, WAC, NLN, DLEC1,
ACBD5, POMP, SOS2, CEP126, FUS, DAND5, ZNF43, CLDN14, YIPF4, ARL2, IPO9, ARMH3, TAF1, PKP4, PRPF40B, CBARP, PTPN2, METTL6, GTPBP2, RBMX, FHDC1, WDR77, CSNK1A1, FBXO9, HTRA1,
ERCC1, HDGFL2, SLC18A2, CYTH2, RPS3A, SUPT20H, MYBL2, PTBP2, SPAG9, DNAJC16, COX7A2, ABLIM3, ATF4, PGD, ZNRF1, N4BP2L2, ATP5F1D, RPS11, PRRC1, REXO1, RPS6, INSIG1, CNOT6L, CEP78, UBE2K,
ARFIP2, EIF3H, AIMP2, ZNF667, RPL22L1, FANCD2, ARHGEF33, TFCP2, TXNDC17, CHD1L, SRP14, FKBP15, GABARAP, CISD2, SRSF4, EEF1D, RNF181, SYT14, WDR26, ELFN2, PHOSPHO1, SMIM12, NDUFV2, NCSTN, TACC1,
FBXO34, PPP1R7, TATDN2, GANAB, TGIF2, BCLAF1, TIA1, IDH3A, MAP9, RPL18, PHLPP1, CD47, RPS24, TRNT1, PAQR3, RFX8, HEXIM2, OCIAD1, MTF1, ARPC4, PRICKLE1, UBE2D2, WBP11, CTDSPL2, CORO1C,
ENTPD5, PPP2CA, PLPP5, NDFIP1, RRM2, SLC7A5, CNOT3, PEG3, PRRC2A, SDK1, SMARCC1, DDX6, PICK1, MLLT10, CCT4, RGS12, RFC3, WSB1, CHORDC1, ABCC4, NECTIN3, UBE2D4, NTAN1, BET1, TRIM71,
FIP1L1, SPG7, KIF5C, PRDM2, SPOUT1, ACAA2, PPP1R21, CLIC4, GCLM, STK25, SLC25A28, PPID, SDHB, C19orf25, PLXNC1, FZR1, MINDY2, TAC4, NTN5, SLC39A6, TEX26, CALR3, IK, MRPL54, GGA1,
SLC36A4, MTR, OAZ2, TRA2B, KHDRBS1, SEH1L, ATXN7L2, LDLRAD3, SHC1, RNF13, CCDC171, CD2AP, SLC30A9, C3orf38, TRAPPC8, RPE, C22orf23, GINS2, TRAPPC11, ABCG2, TMEM39A, NUP62, ERCC4, SCRT2, NFAT5,
C2orf68, KIAA0040, DFFB, EEF2KMT, PHLDB1, ARL5B, SLC39A3, NCAPH2, PELI1, NOP14, TMEM230, EZR, CRAT, LSG1, TAB2, SNHG9, STARD4, NOL4, EIF2A, DCAF10, KREMEN1, CCDC15, PPP4R1L, NBEAL1, MFSD12,
RAD51, HOOK3, CDH13, RNFT1, NUCKS1, SNORA65, ZMPSTE24, INCENP, TBC1D20, RPRD1A, ECT2, SYCP1, THAP7, GPR176, EPB41, MESP1, TNFAIP2, GPBP1L1, ITPKC, R3HDM1, ATP5PO, FOXK1, RETREG2, ABCE1, GNA13,
AP1G1, KCNJ9, TCF20, NAA38, PDZRN3, SAMD10, DUSP23, DSTN, SNRNP70, LRRD1, SRPK1, ZNF280D, SEC22A, SPON1, FYTTD1, ATP11B, IQSEC1, MARF1, ANAPC4, ATPAF1, PPP2R2A, CANX, FNDC3B, KIF21B, GALNT1,
METTL9, SLC35A1, ARFIP1, TARDBP, NAA40, EGF, PENK, PLAGL2, EIF5A2, KAZALD1, VMA22, CLK1, CCM2, ZNF208, RRAGC, PEDS1, PLXNB2, PDE6D, SLC30A1, SLC16A12, TTBK2, FASTKD2, FARP2, PITX2, HADHB,
ZBTB44, ZNF787, PPAN, RNF169, SAXO1, CDK8, MAX, NAA60, COPS5, KCNA7, ATP13A3, P4HB, RHOA, IFT122, ZNF692, WDCP, IFT38, IMPACT, TTPAL, COPB2, ZNF597, PGBD1, ADAD1, E2F1, UBE2V1,
PHAX, RNF144A, NFX1, DOCK7, LIMS1, NRM, RBBP4, KLHDC9, TNS1, AP2M1, GATD1, LMBR1L, CHMP6, CRLS1, LNX2, UBAC1, RIPK4, NCAPG, ZNF800, MAP3K10, CCNL1, SUV39H2, GMPPB, PARD6B, SLC35F5,
DCUN1D5, SPCS2, RTF2, TRIM52, AFF1, ACIN1, UPF2, IRX5, MSI2, NR6A1, IL3RA, EIF4A3, BAIAP2, PIGV, RNPS1, SVOP, ZNF526, NUP160, HGSNAT, C16orf46, DUSP5, CCNB2, STAG1, MICU2, CDNF,
VDAC3, NDC80, FAM53B, MOSPD3, ARID4A, C2CD4B, DNAJC13, GNG7, CCNK, LARP4B, H4C8, ANKRD10, COX14, CACNA2D4, GTF2I, SPOP, FAM91A1, CALY, PAIP2B, BCAR1, TMEM198, PREX1, RAB43, LZTS2, LRRC58,
RHOU, NUFIP2, DRAP1, ATOH8, TMEM217, GAS5, KIF3A, IPO5, MRPS18B, ACSS2, DNAJB9, RBM4, EIF4EBP2, ASXL2, SERF2, EHD1, FXR1, NXF2, TMEM222, GATA2, NAPA, MICOS13, ULK4, GJC2, RPS18,
PTGDR2, PFN2, FMN2, ATXN7L3B, HACE1, ELAVL1, SPATA33, TMEM141, SP8, CSTF3, CORO7, HNRNPC, SCAPER, DLK1, GSTCD, NFRKB, NIPSNAP2, TEX264, RBM8A, SELENOW, AKNA, RTN4, SYVN1, TMEM191C, TULP2,
IPO11, MAST2, PACSIN2, GSC2, EN2, CKAP2L, IMPDH1, METTL23, AASDH, CHCHD4, SH3BP5L, WDR53, MRPL50, PARP6, EPRS1, RGS19, CTNNA3, LPGAT1, QKI, WIPI2, ATXN1L, AFG3L1P, TSEN54, USP6NL, TMEM88,
GAB2, MAD2L2, TRA2A, EVI5, FAIM, SLC25A46, GPAM, CLTB, GINS4, PHYKPL, ARPC5L, SMAD5, SDHAF2, ZNF451, TFAM, BSDC1, ZYG11B, OCEL1, PGAP6, STOM, PINK1, MTFR1, SGTA, PPP6C, GORASP1,
BLTP3A, COQ10B, PALS2, RPS6KB2, NUP58, TBP, UBTD2, TLE2, MSRB3, NARF, GCC1, NCOA3, TOGARAM2, LYSMD3, APRT, ELL2, MOB1B, HS2ST1, BBS5, NPAS3, AMBRA1, SPTAN1, APBA1, EPB41L1, ACAD10,
RABL2A, ACOX3, SYMPK, FDX2, ARFGEF2, HDHD2, HSP90AB1, AP5S1, SYF2, TTC14, NCOR1, XPC, SNIP1, SMARCE1, SFPQ, VPS25, IMMT, SHB, PCBP1, TPP2, ABHD3, WDR91, MTFP1, GALNT11, AFF3,
TOMM6, ADSS2, MALT1, WDR48, EIF3B, BEGAIN, IGSF3, CDK13, SMN1, SLC9A8, TRIM11, PLA2G10, CLP1, LCMT2, TTF1, KANK1, MOS, QARS, RAB22A, ZMYND8, KCTD5, TPK1, SLC38A9, SELENOI, TEAD1,
MLF1, IFT57, NPAS4, DEF6, TTK, ADGRD1, HNRNPA3, KCNC3, DDX42, FBXW5, TSSC4, NKIRAS1, ICA1, ARRDC2, BRWD1, SPART, DACT3, SETD1A, KPNA2, ENY2, H2BC1, CDC5L, EFNB2, PLEKHH2, BCO1,
ARMC12, NAF1, ING3, MON1B, SEC14L1, LDHC, ZNF598, LTB, WDR27, RELN, C9orf78, TMEM165, ASCC3, FBXO30, SACM1L, RADIL, USP2, CC2D1B, C18orf32, GGACT, TCP10L3, JOSD1, PPP1R15B, RNF17, MAFK,
RPL35A, CRY1, SET, XPO1, NDUFAF3, PLD3, MRM3, PARPBP, CHSY1, KLHDC10, SPTSSA, CETN3, PLXND1, HBS1L, JPT2, HMGCR, ZNF22, POLR2K, GOLGA1, RHOBTB3, AGTRAP, EIF1B, ZWILCH, CBL, SUV39H1,
WDR75, TEX30, GALNT3, LRRC47, C1orf174, TNP2, GTPBP10, BORA, AKAP9, TMEM278, RBFA, MAPK6, SMARCA4, PCDHGA12, API5, CLINT1, GSTT2, KLF5, PAK2, AMN1, PATZ1, ELAPOR1, RANBP2, PDXDC1, EEFSEC,
BSN, AP2B1, COPS2, CLPTM1, CRIP2, NKX6-1, ARL4A, SF3B5, PRXL2C, AKT1S1, PGM2L1, WDR18, GPR180, CDS1, HERPUD1, IQCK, KCNIP1, TAF12, GPX4, OPN3, EIF6, TRIM62, TRPV4, SOS1, PAICS,
KIF14, TRIM33, MLLT11, SDHC, GOLM2, SPATS2, DOP1B, PPP4R3A, RPL22, MIS12, YLPM1, TRAPPC5, WDR47, STUB1, ATXN3, SUCLA2, GPR3, PMF1, ERF, PAM16, NCBP1, ATP6V0B, ZNF184, STX18, STOX1,
ACVR1B, CRIPT, UBE2G1, MDN1, UBLCP1, SMC5, LYAR, SP3, MPC1, DNMT3B, BAZ1B, ME2, DEDD2, HOMER1, ATG4B, LTN1, VPS13B, RAD23A, PKD2, TMEM184C, RASIP1, CACNB1, PIN1, RXYLT1, MICU1,
PRKAR2B, ZFPM1, HSF2, ATR, ARID1A, RPA2, WDFY3, SESN2, ZNF622, DUSP7, PTPRU, MAGI1, MAK, RPRML, RAD51AP1, TRIM59, TMPRSS4, TCF12, AVL9, INTS11, PREB, KIF21A, RRP8, RBX1, GNAI3,
RNF130, NCK1, ILKAP, SPTBN4, PCCA, STK31, DAXX, SLC4A7, UBC, ATRNL1, SPAST, UGGT2, WTIP, STN1, MYO9B, TRAM2, LRRC20, ABCF2, HSPA4, NDUFA5, ATF2, ALG1, DDX3X, SPACA1, GARS1,
MIF, FNIP1, CENPP, PSMB3, MXRA8, XPNPEP3, ACSL6, ADAT2, PEX6, PNISR, RAP2B, ARHGAP35, CFAP206, ZCCHC2, PPP1R15A, NOMO1, PCNP, DYNLL2, IDNK, SORCS3, CMTR2, SNX9, ICA1L, TWF1, CYTH3,
RAB18, ZWINT, CDC42EP4, CFAP263, LRP6, CACNA1A, SFT2D1, IRF2BPL, ZFYVE28, MRPS12, UCHL5, TIMM13, UBE2Q2, GOLGA7, KIF16B, BRAF, GPALPP1, PDGFA, CTTNBP2NL, MAP4K3, SUPT16H, DENND6B, SUGT1, RSBN1L, GTSF1L,
CTNNAL1, AK8, FAT1, TMUB2, SLC39A10, CTNNBIP1, PHF21B, YPEL3, CTNNB1, ZNF219, PDF, GCN1, TAF13, REL, EBAG9, POLR3B, EPB41L4A, EGLN2, EIF5B, BACH2, PAG1, MMS19, CCNG2, INPP5B, PLK3,
CHD4, ISOC2, NPAS1, RB1, EMG1, UBL3, TMEM270, LPCAT3, ITSN1, IQCF1, OXR1, ANKRD42, ACAP3, EAPP, FBXL18, ATXN7L1, PABPC1, AMFR, NGRN, PRDX1, MED26, DNAJB12, RNF40, DCUN1D1, PPARG,
NPPC, WASHC4, PCID2, DAZL, C1orf35, TTC34, VIPAS39, PIAS2, STAG3, AKAP12, PSMG1, EXO1, ACLY, MIF4GD, IGSF23, DGCR8, RASAL2, CCDC89, RAB5C, FAM8A1, SCAMP1, SALL3, HEXD, NBN, HINT3,
MMACHC, PTK2, TMEM248, KDM5A, PPP1R18, SLC25A42, ZNF292, NOVA2, GTF2E1, UBE2H, TSLIG3C, CNDP1, SLF2, TUT4, NUDT21, ACTR3, SCMH1, MACROD2, RBM3, MTDH, ARK2N, STK11, EXD1, STMN1, SIN3A,
SPAG7, RPS19, NPHP3, TLE1, MALSU1, PRPF6, ADIPOR1, FAM149B1, HRAS, PCYT1A, ARHGEF10, UQCC1, WDTC1, PICALM, KAT14, ZNF655, EID2, ORMDL2, JPT1, DDX4, PIK3R4, ARPC5, ELAVL4, CMPK1, ELL,
EMD, SPTY2D1, PLEKHJ1, NEURL1, WDR59, MBD2, DDX55, CASP8AP2, LGTN, HMOX2, ATP6V0A2, CROCC, TYW1, DDX19A, FADS2, SKAP1, WDR70, DDX27, NF2, TOLLIP, PAX5, BBS2, FMC1, DOK5, UTP18,
SOD2, NPR1, PPP1R2, SMU1, MYH10, NUP205, POLK, GNL3, LOC102723545, SLC38A10, GPR156, DDX1, FUT8, UBE2T, MEIOB, ZRSR2P1, ZBTB12, DMRT3, NDUFAF8, CFAP298, TDP2, DEDD, BAMBI, ELAVL3, EDEM3,
SPATA2, NUBP2, TUT1, HBP1, CACTIN, HARBI1, NUP35, MSH2, TDRD9, GSR, SCUBE1, BRD2, TC2N, TRIM45, ANAPC2, TPST1, DGCR2, BLTP3B, SLC5A3, USP22, TAPT1, NOL10, STX2, RPL27A, ASIP,
MORN1, MPV17L2, TSPYL5, OTUB1, TMEM131L, KLHDC3, STARD3NL, BPNT2, PSMC5, FBXO44, YIPF6, SPICE1, POLE3, PPP6R1, CLPTM1L, D2HGDH, TMEM41B, TEX35, PCED1A, TTC32, COX4I1, ADD3, TARBP2, IDH3B, NCOA7,
UBAP2L, PDP1, PDE10A, TSC22D1, PSMD11, PARN, ZDHHC5, GPAT3, ADRA1D, ACTL6A, MTTP, FOXJ1, DNAL4, ROPN1, LACTB2, RAE1, SLC29A1, GRPEL1, SPATA6, LAMC3, SPCS3, RCC1L, TFDP2, ADH5, TWSG1,
GPATCH2L, TMEM127, RAB5B, HDGF, NMNAT3, DARS2, G3BP2, CNBD2, GOSR2, LMX1A, HIPK1, ARPC2, SH3YL1, CALM1, CCDC112, PSMD7, DCTN2, RAB11A, BMP2K, OSBPL8, RPL34, CDC6, DDX10, PTCD2, CTCF,
HEATR3, ATL3, PTMA, TPCN1, DMRTC2, CCDC71L, NFKB2, DNAJA3, NOP9, SELENOK, JARID2, HAPSTR1, CCDC62, TRIM26, TOR1AIP2, CGRRF1, NUP107, GRIN2D, SCARB1, LRMDA, TSPAN5, LARP1B, TPR, EDC3, ERBIN,
TNNI3, DZIP3, SUGCT, DNAAF9, FAM135A, FEM1B, DPH3, CCDC138, IVNS1ABP, UHRF2, ATP6V0E1, ZNF668, POLD3, C11orf91, ZNF507, PRPF4, BACH1, AATF, EEF1B2, SMURF1, PUM1, SHISA2, ERRFI1, CCDC159, RMI2,
PARK7, B3GALT6, OSBPL9, FOXRED1, POT1, AGO2, PPP2R1A, POM121, GTF2E2, RNF185, DERL3, C5orf24, ARF6, PSD2, GP5, BDH1, SLC25A51, EIF4G3, PLK2, CAMK1D, MBIP, ZNF93, TTLL7, SOCS3, SUPT6H,
SOAT1, CD320, VWA3A, POR, NT5DC3, WDR45B, SOCS5, PCGF1, PDE7A, ATXN7, HPS5, ADRB3, WDR41, SRM, MRPL40, OXA1L, USP7, TMEM240, PWP1, STK38L, KIAA0930, TMEM82, ATF6B, APLF, HIC1,
CLOCK, RNF14, TCOF1, B4GALT7, MLXIP, VPS33A, ABCA5, COPRS, ANKZF1, NUDCD2, ZNF319, CIAO2B, FN1, MSH3, EIF1AD, EHD4, PSD, TMEM107, CDC42SE2, INTS6, CFAP184, KLF3, BTG1, SLC67A2, BRK1,
UBXN6, MIB1, ARF4, USP16, BCL3, SCFD1, ZSCAN21, UMPS, MXD1, RPS16, RBFOX2, SIAE, YTHDC2, ERMP1, C2orf76, CALM3, VAMP3, PLBD1, ELMO2, METTL2A, ZNFX1, LMTK2, TNPO1, ADAT3, HDAC2,
FANCI, RAD18, DDIT3, CYB5D2, LRWD1, HNRNPU, PIP5K1C, BCL6B, MICALL1, BLOC1S5, DAP, MINK1, MTREX, MAN1C1, TMEM243, FAM229A, KDELR3, MOB4, UST, ZNF394, CCDC85C, RAMAC, CDC37L1, TXLNA, P3H1,
TROAP
